Disease: impaired intellectual development and distinctive facial features with or without cardiac defects
Species: Homo sapiens
Database: Alliance of Genome Resources disease annotations
Description: A syndromic intellectual disability characterized by mild-to-profound developmental delay, intellectual disability, speech delay, hypotonia, variable congenital heart defects, and distinctive dysmorphic facial features including frontal bossing, upslanting palpebral fissures, depressed nasal bridge with bulbous tip, and macrostomia that has material basis in heterozygous mutation in the MED13L gene on chromosome 12q24.
Identifier: DOID:0070776
Synonyms: Asadollahi-Rauch syndrome; cardiac anomalies - developmental delay - facial dysmorphism syndrome; impaired intellectual development and distinctive facial features with or without cardiac defects; MED13L-related intellectual disability; MED13L syndrome; mental retardation and distinctive facial features with or without cardiac defects
Parent terms: is a autosomal recessive disease; is a syndromic intellectual disability; is a congenital heart disease; is a Facies; is a Craniofacial Abnormalities
Evidence codes: IAGP association of genotype and phenotype; IEA electronic annotation

Associated genes (1):
- MED13L (mediator complex subunit 13L): implicated, IAGP | implicated via orthology, IEA based on Med13l (Mmu)
